# pancreatic acinar cell

Organism: Danio rerio
Source: Alliance of Genome Resources curated wild-type expression
Aspect: zebrafish anatomy

A secretory cell found in pancreatic acini that secretes digestive enzymes and mucins. This cell is a typical zymogenic cell, has a basal nucleus and basophilic cytoplasm consisting of regular arrays of granular endoplasmic reticulum with mitochondria and dense secretory granules.

Genes expressed here (2):
- prss1 (serine protease 1): (Larval:Protruding-mouth, RNA in situ) PMID:34692673
- nr5a2 (nuclear receptor subfamily 5, group A, member 2): (Hatching:Pec-fin, RNA in situ) PMID:27474396

Identifier: ZFA:0005739
Parent terms: is a anatomical entity; is a acinar cell; part of pancreatic acinar gland
